Organism: Xenopus tropicalis
Source: Gene Ontology annotations
Aspect: biological process
Evidence codes: IBA biological aspect of ancestor

Genes annotated directly (2):
- mfn1 (mitofusin 1): involved in, IBA
- mfn2 (mitofusin 2): involved in, IBA

Further genes annotated to more specific terms (15):
actr10, armc10, cluh, dnm1l, epcip, hap1, kifbp, LOC100496989, mtm1, rhot1, rhot2, spast, sybu, trak1, trak2

GO term: mitochondrion localization
Any process in which a mitochondrion or mitochondria are transported to, and/or maintained in, a specific location within the cell.
Identifier: GO:0051646
Synonyms: establishment and maintenance of mitochondria localization; establishment and maintenance of mitochondrion localization; localization of mitochondria; localization of mitochondrion; mitochondria localization; mitochondrial localization
Parent terms: is a organelle localization
Child terms with annotated genes: mitochondrion distribution (8); establishment of mitochondrion localization (8)
